Compound: CGK733
Species: Homo sapiens
Database: Probes & Drugs

Targets (5):
- ATM (ATM serine/threonine kinase): biochemical pActivity 6.7
- ATR (ATR checkpoint kinase): biochemical pActivity 6.7
- KMT2A (lysine methyltransferase 2A): biochemical pActivity 5.7
- MEN1 (menin 1): biochemical pActivity 5.7
- RORC (RAR related orphan receptor C): biochemical pActivity 5.4
